# lead and mercury metabolism

Organism: Homo sapiens
Source: Harmonizome dataset GAD Gene-Disease Associations
Set type: disease
Association: gene-disease associations curated from genetic association studies
Measurement: genetic association by data aggregation from genome-wide association and other genetic association studies

disease cluster belonging to disease group normalvariation (Genetic Association Database)

Genes (11):
- ALAD (aminolevulinate dehydratase)
- GCLC (glutamate-cysteine ligase catalytic subunit)
- GSTA1 (glutathione S-transferase alpha 1)
- GSTM1 (glutathione S-transferase mu 1)
- GSTP1 (glutathione S-transferase pi 1)
- GSTT1 (glutathione S-transferase theta 1)
- HFE (homeostatic iron regulator)
- MT1A (metallothionein 1A)
- MT2A (metallothionein 2A)
- MT4 (metallothionein 4)
- VDR (vitamin D receptor)
